Organism: Homo sapiens
Source: Probes & Drugs

Targets (5):
- CA1 (carbonic anhydrase 1): biochemical pActivity 5.05
- CA12 (carbonic anhydrase 12): biochemical pActivity 7.77
- CA14 (carbonic anhydrase 14): biochemical pActivity 6.84
- CA2 (carbonic anhydrase 2): biochemical pActivity 6.88
- CA9 (carbonic anhydrase 9): biochemical pActivity 7.92

Compound: PD181834
